microRNA set: GUAGUGU
Species: Homo sapiens
Database: miEAA, miRBase Seed family mature

microRNAs (1):
hsa-miR-142-3p
